# XPNPEP1

Organism: Homo sapiens
Source: miEAA, NPInter mature

microRNAs (60):
hsa-miR-107, hsa-miR-320c, hsa-miR-1252-5p, hsa-miR-106a-3p, hsa-miR-182-3p, hsa-miR-15b-3p, hsa-miR-548u, hsa-miR-532-3p, hsa-miR-612, hsa-miR-320b, hsa-miR-4273, hsa-miR-542-3p, hsa-miR-3126-3p, hsa-miR-514a-3p, hsa-miR-1237-3p, hsa-miR-124-3p, hsa-miR-98-5p, hsa-miR-146b-5p, hsa-miR-450b-3p, hsa-miR-421, hsa-miR-548c-3p, hsa-miR-122-3p, hsa-miR-3163, hsa-miR-548q, hsa-miR-3065-3p,
hsa-miR-513c-5p, hsa-miR-557, hsa-miR-574-3p, hsa-miR-2117, hsa-miR-551b-3p, hsa-miR-760, hsa-miR-4429, hsa-miR-939-5p, hsa-miR-7153-5p, hsa-miR-154-3p, hsa-miR-330-3p, hsa-miR-3153, hsa-miR-3136-5p, hsa-miR-514b-3p, hsa-miR-590-3p, hsa-miR-141-3p, hsa-miR-525-3p, hsa-miR-889-3p, hsa-miR-507, hsa-miR-520a-3p, hsa-miR-320d, hsa-miR-26a-2-3p, hsa-miR-630, hsa-miR-1197, hsa-miR-3130-3p,
hsa-miR-26a-1-3p, hsa-miR-151a-3p, hsa-miR-155-3p, hsa-miR-146a-3p, hsa-miR-103a-2-5p, hsa-miR-487a-3p, hsa-miR-1282, hsa-miR-3185, hsa-miR-505-3p, hsa-miR-4255
